Organism: Homo sapiens
Source: Harmonizome dataset HMDB Metabolites of Enzymes
Set type: metabolite
Association: protein-metabolite associations by manual literature curation
Measurement: association by literature curation

Genes (50):
B3GALT5 B3GAT1 B3GNT5 CD1A CD1B CD1C CD1D CD1E CPTP ENPP7 GBA2 GBGT1 GLTP GLTPD2 GM2A GPAA1 LBP NPC2 PIGA PIGB PIGC PIGF PIGG PIGH PIGK
PIGL PIGM PIGN PIGO PIGP PIGQ PIGS PIGT PIGU PIGV PIGW PIGX PIGY PIGZ PLCD3 PLEKHA8 PLEKHA8P1 PSAP SAMD8 SGMS1 SGMS2 SMPD1 SMPD2 SMPD3 SMPD4

Gene list: SM(d18:0/14:1(9Z)(OH))
Link: http://www.hmdb.ca/metabolites/HMDB13462
